# craniometaphyseal dysplasia

Organism: Rattus norvegicus
Source: Alliance of Genome Resources disease annotations
Evidence codes: IEA electronic annotation

An osteosclerosis that is characterized by hyperostosis and sclerosis of the craniofacial bones associated with abnormal modeling of the metaphyses.

Associated genes (1):
- Ankh (ANKH inorganic pyrophosphate transport regulator): implicated via orthology, IEA based on Ank (Mmu)

Further genes annotated to more specific terms (1):
Gja1

Identifier: DOID:0080033
Parent terms: is a osteosclerosis; is a Craniomandibular Disorders
Child terms with annotated genes: autosomal dominant craniometaphyseal dysplasia (1); autosomal recessive craniometaphyseal dysplasia (1)
